# DNAJC22

Organism: Homo sapiens
Source: miEAA, miRTarBase mature

microRNAs (22):
hsa-miR-6741-3p hsa-miR-1266-5p hsa-miR-1307-3p hsa-miR-1304-3p hsa-miR-6807-5p hsa-miR-4518 hsa-miR-4284 hsa-miR-661 hsa-miR-6720-5p hsa-miR-4772-3p hsa-miR-6890-3p hsa-miR-6849-3p hsa-miR-6499-3p hsa-miR-4485-5p hsa-miR-455-3p hsa-miR-6512-3p hsa-miR-6516-5p hsa-miR-5586-5p hsa-miR-3664-3p hsa-miR-6742-3p hsa-miR-4695-3p hsa-miR-4638-5p
